Organism: Caenorhabditis elegans
Source: Gene Ontology annotations
Aspect: biological process
Evidence codes: IBA biological aspect of ancestor; IEA electronic annotation; IGI genetic interaction; IMP mutant phenotype

Genes annotated directly (15):
- ceh-28 (Homeobox protein ceh-28): involved in, IMP PMID:25474681
- unc-75 (RRM domain-containing protein): involved in, IMP PMID:24910101
- zag-1 (Zinc finger E-box-binding homeobox protein zag-1): involved in, IMP PMID:25474681
- pag-3 (Zinc finger protein GFI1 homolog pag-3): involved in, IMP PMID:11923211
- egl-43 (Zinc finger protein egl-43): involved in, IMP PMID:10049362
- cmk-1 (Calcium/calmodulin-dependent protein kinase type 1): involved in, IMP PMID:14711416
- hda-4 (Histone deacetylase 4): involved in, IMP PMID:17170704
- scd-2 (ALK tyrosine kinase receptor homolog scd-2): involved in, IBA
- ham-2 (Zinc finger protein ham-2): involved in, IMP PMID:10049362
- tax-4 (Cyclic nucleotide-gated channel): involved in, IMP PMID:14711416
- ttx-3 (LIM/homeobox protein ttx-3): involved in, IMP PMID:9292724; IEA
- tax-2 (Cyclic nucleotide-binding domain-containing protein): involved in, IMP PMID:14711416
- hlh-14 (Helix-loop-helix protein 14): involved in, IGI with hlh-2 PMID:14627726
- lim-4 (LIM/homeobox protein lim-4): involved in, IMP PMID:16168406; IEA
- exc-7 (RRM domain-containing protein): involved in, IMP PMID:24910101

Further genes annotated to more specific terms (7):
cdk-5, cyy-1, myrf-1, myrf-2, vab-23, ZK930.2, ztf-11

GO term: regulation of neuron differentiation
Any process that modulates the frequency, rate or extent of neuron differentiation.
Identifier: GO:0045664
Parent terms: is a regulation of cell differentiation
Regulates: regulates neuron differentiation
Child terms with annotated genes: regulation of neuron maturation (4); positive regulation of neuron differentiation (3)
